Transcription factor: PURA (purine rich element binding protein A)
Species: Homo sapiens
Database: ChEA3 tissue library, innate immunity
Content: genes co-expressed with the factor in samples of this tissue

Co-expressed genes (300):
UBXN7, TAOK1, ZBTB44, KAT6A, GOLM2, RCOR3, NF1, SLMAP, AGO3, BPNT2, USP34, BRWD1, ZNF148, NXPE3, KMT2A, ZBTB37, CBFA2T2, ZYG11B, SBF2, CAPN7, MINDY2, HELZ, LRRC37BP1, NHLRC2, ZC3H6,
TNRC6A, APPBP2, AKAP9, PHF20L1, RFX7, SETD2, MIB1, HOOK3, UBN2, MIGA1, GOLGB1, RUFY2, ZC3H14, KLHL28, MKLN1, TTBK2, TMEM106B, KIDINS220, BLTP1, TASOR, BRD10, SLC25A36, PHF3, MBD5, ZMYM4,
PPM1A, ZNF605, ZKSCAN1, SECISBP2L, TRIM23, KIF5B, RAB11FIP2, USP49, ZFP14, LRRC58, PDS5B, SCAI, HERC1, DDX6, ROCK2, TNKS, APC, SREK1, RCBTB1, TAF1, GPSM2, FER, ZNF292, UBR5, PPP4R3B,
ZNF644, RALGAPA1, SOCS5, PPP1R12A, ZNF623, INTU, MBTD1, DOCK7, UBR3, ZMYM2, KAT6B, SMAD5, GARRE1, SANBR, TNRC6B, STARD9, NSD3, ALG10B, PCNX4, FAM199X, KIAA1143, PTAR1, MAN1A2, CEP44, PANK3,
PPP2R5E, EPB41L4A, MRTFB, AVL9, TBL1XR1, LRIG2, ZNF12, DNAH10OS, PUM2, CEP97, HIPK1, ATXN2, ZFP30, CNOT6, ARFGEF1, RNF150, DPY19L4, PHIP, TRAPPC6B, KIF27, RPRD2, ARHGEF12, ZBED5, GCC2, RC3H2,
ARHGEF10, PCDHA4, RPRD1A, SOCS7, TM9SF3, TMOD3, FBXL20, ZNF470, JMY, HIPK2, EIF4G3, USP54, GXYLT1, ZNF445, DDX17, MARCHF6, PNISR, ARHGAP12, G3BP2, CSPG4P12, WDR19, CANX, ARPP19, HACE1, ATRX,
YLPM1, NR2C2, QSER1, SPAST, ZNF451, ZRANB1, DPY19L3, ANKRD17, BOD1L1, AGO1, ZNF260, AKAP11, USP31, RSBN1, INTS3, TMEM245, ZC3H11A, CSDE1, UBE3A, ZMAT3, FAM168B, ARID4A, COL19A1, ANKRD12, CHRM3,
KDM3B, GSK3B, CMTM4, UBE4B, CDK19, DBT, ZNF264, ZNF677, WIPF2, NPEPPS, ERC1, SERINC1, WDR17, KMT5B, PRKAR1A, HERC2, LIPG, EIF4B, PHC3, PJA2, MATCAP2, MLLT10, USP9X, GPRASP3, ZNF638,
PIAS2, MAGI2, MEX3B, PREPL, TULP4, CC2D2A, ASH1L, IFT54, RNMT, OTUD3, SCN8A, SNAPC3, RABGAP1, GPR137C, TNRC6C, NKAPD1, CEP170, GPAM, NCOA6, CLASP1, TRIP11, RFC1, EXOC5, CHD6, SCRN3,
SEC63, ZDBF2, RAB3GAP2, SLC4A8, TTC17, PPM1B, BPTF, KDM5B, CNKSR2, LATS1, BDP1, CLCN3, RORA, HP1BP3, RALGAPB, SYNJ2BP, ARMH4, TPR, LCORL, KMT2C, FBXO3, DYNC2H1, PPIL4, AASS, ERBIN,
RAPH1, TIAL1, FUBP3, WDR27, ARID1B, KTN1, MAP3K9, TOP2B, RSF1, PLEKHA8, KLHL42, PPIG, CDK13, KLHL7, VLDLR, DCAF10, XKR4, WNK1, SMC5, ZNF558, SMC3, SOCS4, USF3, SLC9D1, DNMT3A,
ATF7IP, ANKRD13C, PROX1, KATNAL1, PUM1, FBXW2, PCDHB16, FXR1, PARG, ARIH1, RIMS1, RAPGEF4, NRXN3, ZNF322, CHD9, ZNF621, C2CD5, USP47, CDH8, IDS, BCLAF3, GJC1, ACVR2B, CHD7, PCMTD2
